Organism: Homo sapiens
Source: Enrichr library PFOCR Pathways 2023
Set type: genes read from a pathway figure of a published paper
Resource: https://pfocr.wikipathways.org/

Genes (19):
PLAAT3, GCK, LPCAT4, ALDOA, FADS2, ASNS, PLA2G3, EPRS1, PGM1, PLA2G10, CAD, GLDC, DAO, MIOX, PISD, ASPA, PEMT, AGXT, CDIPT

Set: PMC4837341 F4
Study: PMC4837341
